# excitatory synapse

Organism: Gallus gallus
Source: Gene Ontology annotations
Aspect: cellular component
Evidence codes: IBA biological aspect of ancestor; IEA electronic annotation

A synapse in which an action potential in the presynaptic cell increases the probability of an action potential occurring in the postsynaptic cell.

Genes annotated directly (2):
- AKAP5 (A-kinase anchoring protein 5): is active in, IBA
- SLC17A8 (solute carrier family 17 member 8): is active in, IBA

Genes annotated directly: located in, IEA (4):
NETO1, FMR1, CYFIP1, ITGA3

Further genes annotated to more specific terms (22):
- ITGB1 (integrin subunit beta 1)
- SPTBN2 (spectrin beta, non-erythrocytic 2)
- CADPS2 (calcium dependent secretion activator 2)
- SORT1 (sortilin 1)
- PLXNA4 (plexin A4)
- CBLN1 (cerebellin 1 precursor)
- PPFIA4 (PTPRF interacting protein alpha 4)
- PLXNC1 (plexin C1)
- ADGRB3 (adhesion G protein-coupled receptor B3)
- C1QL2 (complement component 1, q subcomponent-like 2)
- CNTN6 (contactin 6)
- CALB2 (calbindin 2)
- GRID2 (glutamate ionotropic receptor delta type subunit 2)
- KCNJ3 (Potassium inwardly rectifying channel subfamily J member 3)
- GNB5 (G protein subunit beta 5)
- YWHAH (tyrosine 3-monooxygenase/tryptophan 5-monooxygenase activation protein eta)
- C1QL1 (complement C1q like 1)
- MGLL (monoglyceride lipase)
- LOC415414 (unc-13-like)
- SUSD4 (sushi domain containing 4)
- PPP3R1 (protein phosphatase 3 regulatory subunit B, alpha)
- CADM3 (cell adhesion molecule 3)

Identifier: GO:0060076
Parent terms: is a synapse
Child terms with annotated genes: parallel fiber to Purkinje cell synapse (14); asymmetric, glutamatergic, excitatory synapse (9)
